Organism: Xenopus tropicalis
Source: Alliance of Genome Resources disease annotations
Evidence codes: IEA electronic annotation

Associated genes (4):
- XB986081 (provisional ortholog of sulfotransferase family 2B member 1): implicated via orthology, IEA based on SULT2B1 (Hsa)
- XB5850668 (SULT2 family member): implicated via orthology, IEA based on SULT2B1 (Hsa)
- LOC100498051 (sulfotransferase 2B1): implicated via orthology, IEA based on SULT2B1 (Hsa)
- sult2a1 (sulfotransferase family 2A member 1): implicated via orthology, IEA based on SULT2B1 (Hsa)

Disease: autosomal recessive congenital ichthyosis 14
An autosomal recessive congenital ichthyosis that is characterized by lamellar ichthyosis, ectropion, eclabium and hyperkeratosis that has material basis in homozygous or compound heterozygous mutation in the SULT2B1 gene on chromosome 19q13.
Identifier: DOID:0080258
Synonyms: ARCI14; SULT2B1-RELATED CONDITION
Parent terms: is a autosomal recessive congenital ichthyosis
